# phosphopentomutase activity

Organism: Mus musculus
Source: Gene Ontology annotations
Aspect: molecular function
Evidence codes: IBA biological aspect of ancestor; IEA electronic annotation; ISO sequence orthology; ISS sequence or structural similarity

Catalysis of the reaction: D-ribose 1-phosphate = D-ribose 5-phosphate. Also converts 2-deoxy-alpha-D-ribose 1-phosphate into 2-deoxy-D-ribose 5-phosphate.

Genes annotated directly (1):
- Pgm2 (phosphoglucomutase 2): enables, IEA; ISS; IBA; ISO

Identifier: GO:0008973
Parent terms: is a intramolecular phosphotransferase activity
